Organism: Rattus norvegicus
Source: Alliance of Genome Resources disease annotations
Evidence codes: IEA electronic annotation

Associated genes (1):
- Slc25a4 (solute carrier family 25 member 4): implicated via orthology, IEA based on SLC25A4 (Hsa)

Disease: mitochondrial DNA depletion syndrome 12a
A mitochondrial DNA depletion syndrome that is characterized by severe hypotonia due to mitochondrial dysfunction apparent at birth and has material basis in autosomal dominant inheritance of heterozygous mutation in the solute carrier family 25 member 4 gene on chromosome 4q35.
Identifier: DOID:0080130
Synonyms: autosomal dominant mitochondrial DNA depletion syndrome-12A; mitochondrial DNA depletion syndrome 12 (cardiomyopathic type); mitochondrial DNA depletion syndrome 12A (cardiomyopathic type) AD; mitochondrial DNA depletion syndrome 12A (cardiomyopathic type), autosomal dominant; MTDPS12A
Parent terms: is a cardiomyopathy; is a autosomal dominant disease; is a mitochondrial DNA depletion syndrome; is a mitochondrial myopathy
